DNA strand displacement
Candidozyma auris, Gene Ontology annotations

The rejection of the broken 3' single-strand DNA molecule that formed heteroduplex DNA with its complement in an intact duplex DNA. The Watson-Crick base pairing in the original duplex is restored. The rejected 3' single-strand DNA molecule reanneals with its original complement to reform two intact duplex molecules.

Identifier: GO:0000732
Synonyms: strand displacement
Parent terms: is a DNA metabolic process; part of DNA recombination
Child terms with annotated genes: meiotic strand displacement (1)
Aspect: biological process
Evidence codes: IEA electronic annotation

Genes annotated directly (1):
- B9J08_000907: acts upstream of or within, IEA
